GO term: copper ion import
Species: Bos taurus
Database: Gene Ontology annotations
Description: The directed movement of copper ions into a cell or organelle.
Identifier: GO:0015677
Synonyms: copper ion uptake
Parent terms: is a copper ion transport
Aspect: biological process
Evidence codes: IBA biological aspect of ancestor; IEA electronic annotation

Genes annotated directly (4):
- SLC31A1 (solute carrier family 31 member 1): involved in, IEA
- SLC31A2 (solute carrier family 31 member 2): involved in, IEA
- STEAP3 (STEAP3 metalloreductase): involved in, IBA
- STEAP4 (STEAP4 metalloreductase): involved in, IBA
